tRNA-splicing ligase complex
Bos taurus, Gene Ontology annotations

A protein complex that catalyzes the ligation of cleaved pre-tRNAs by directly joining spliced tRNA halves to mature-sized tRNAs by incorporating the precursor-derived splice junction phosphate into the mature tRNA as a canonical 3',5'-phosphodiester.

Identifier: GO:0072669
Synonyms: tRNA splicing ligase complex
Parent terms: is a intracellular protein-containing complex; is a catalytic complex
Aspect: cellular component
Evidence codes: IBA biological aspect of ancestor; IEA electronic annotation; ISS sequence or structural similarity

Genes annotated directly (7):
- TSLIG1 (tRNA splicing ligase complex subunit 1): part of, ISS; IBA; IEA
- RTCB (RNA 2',3'-cyclic phosphate and 5'-OH ligase): part of, IEA; ISS; IBA
- TSLIG2 (tRNA splicing ligase complex subunit 2): part of, IEA; ISS; IBA
- DDX1 (DEAD-box helicase 1): part of, ISS
- TSLIG3B (tRNA splicing ligase complex subunit 3B): part of, IEA
- RTRAF (RNA transcription, translation and transport factor): part of, IEA
- TSLIG3A (tRNA splicing ligase complex subunit 3A): part of, IBA
